GO term: positive regulation of deadenylation-independent decapping of nuclear-transcribed mRNA
Species: Homo sapiens
Database: Gene Ontology annotations
Description: Any process that activates or increases the frequency, rate or extent of deadenylation-independent decapping of nuclear-transcribed mRNA.
Identifier: GO:1901835
Synonyms: activation of deadenylylation-independent decapping; positive regulation of deadenylylation-independent decapping; up regulation of deadenylation-independent decapping of nuclear-transcribed mRNA; up regulation of deadenylylation-independent decapping; up-regulation of deadenylation-independent decapping of nuclear-transcribed mRNA; up-regulation of deadenylylation-independent decapping
Parent terms: is a positive regulation of mRNA catabolic process; is a regulation of deadenylation-independent decapping of nuclear-transcribed mRNA
Regulates: positively regulates deadenylation-independent decapping of nuclear-transcribed mRNA
Aspect: biological process
Evidence codes: IDA direct assay

Genes annotated directly (1):
- ZFP36 (ZFP36 zinc finger CCCH-type): involved in, IDA PMID:16364915
